Organism: Homo sapiens
Source: ChEA3 tissue library, lymphatic
Content: genes co-expressed with the factor in samples of this tissue

Co-expressed genes (300):
HOXA3, PDPR, FAM91A3P, TMEM62, RP4-777O23.3, GPR162, OS9, E2F4, RP11-108M9.5, PKD1L3, PCBP2, ALX3, AC007875.2, LRRC7, RP11-1223D19.1, KIAA1614, PFN1P6, CAPN3, SEC22B, RP13-33H18.1, PPP1R2P1, AC010547.9, CCDC196, ADAM7, TUBA3C,
XXBAC-BPG32J3.20, AF011889.5, RPS21P4, BAHD1, SULT1A2, RP11-50E11.2, MICE, XX-FW81066F1.2, RP11-266K4.1, RP11-23J9.6, CADM3, RP11-55J15.2, ANO5, C16orf82, RP13-512J5.1, AC004381.8, HCG27, CST13P, GFOD3P, RP11-403I13.9, CXorf51B, RP11-763B22.3, GPR79P, PINK1, RP11-6L6.2,
CATSPERZ, NUPR2, DEFB109D, OR5BK1P, AC016582.2, CYP4F25P, BMS1P3, STRIP1, TAS2R1, CCDC180, RP11-382B18.5, RP11-756A22.7, PFN1P3, BBOF1, RP11-403I13.4, RP11-402G3.3, CSPG4P5, ABHD16A, INHCAP, H2BC1, SEPTIN14P19, ZBTB45P1, RNY4P13, GLUD1P2, TRIOBP,
RP11-69H7.2, CTD-2666L21.1, CT83, TPTE, ANKRD20A1, CDK3, RP5-937E21.8, ADAM20P1, ZCCHC18, PDZK1P1, VPS11, RP11-407P15.1, RP11-23J9.7, RP11-574E24.3, SMPDL3B, RPL23AP87, AC009120.3, RP11-141C7.2, TP53TG3D, DMBT1, SCAMP1, RP11-262H14.11, RP11-236F9.2, MRPL35P3, ZNF705EP,
RP11-505K9.4, NPPA, GS1-259H13.13, RP11-1223D19.2, PPP1R2B, TRGV1, RP11-690I21.3, FAM187A, CR848007.2, NR2E3, TSSK1B, ADH7, TRPC5OS, DGKK, UBXN8, OR2C3, CBY1, PDPK2P, CAPN5, SMURF2P1, HSFY2, RP11-84A14.6, RP11-195F19.5, RP3-511B24.5, PSPC1P1,
RFPL3S, RP11-249L12.1, TMC3, PPP1R2, ERMAP, AC005779.2, INCA1, RP11-96C23.11, SUGT1P1, ZNRF2P2, POM121L9P, AC000095.12, RBBP4P2, CWC15, CD99P1, POLDIP2, RP11-402G3.5, RP1-172H20.4, ADRB3, CSPG4P11, ANKRD20A5P, NKX6-2, RP11-111F5.5, RP11-369J21.13, BEND3P3,
ULK4P2, REP15, CCDC150P1, AK1, MATN1, MTRF1L, EIF4ENIF1, RPL23AP34, AC096579.13, CCDC192, RP11-104G3.2, RP11-392E22.5, RAB3A, RP11-123K3.4, PRM2, RAB28P5, NEURL4, AC144568.4, ABO, GCSHP3, TMEM202, RP11-343C2.7, C1QTNF9B, LINC03124, OR2A1,
RP11-322N21.2, RP11-458D21.5, OR7E47P, AC007272.3, AC025263.3, SLC12A5, TMEM265, TMEM191A, ANKRD18CP, LINC00674, ESRRAP2, ATE1OSP, RP11-295P9.13, SLC30A5, RFX4, RASA4DP, RP11-215A19.2, RP11-495P10.10, SMIM2, RNASE11, RP11-113C12.4, RP13-210D15.9, BMS1P4, ERVMER34-1, RP11-795F19.5,
ST3GAL1P1, NBPF1, SPNS1, SYNJ2BP-COX16, SERGEF, ARMH4, H3P4, RP11-303G3.6, HCG22, ZFP90, RP11-553K23.2, RP3-465N24.5, BP-2171C21.2, RP11-755J8.1, PRSS51, PDXDC1, AC213203.1, FAM90A2P, BMS1P21, PAIP2, LRRC37BP1, CSPG4P10, SDHAP1, R3HDM2, MRPL46,
RP1-172N19.1, CTD-2313N18.7, SULT1A3, AGAP12P, LA16C-306E5.2, DEFB109B, SMIM10L2B, RP11-453E17.3, TEN1, ZNF518A, ST7, FIGNL2, AC008694.3, ATP2C2, ALG1L2, GNRHR, AC068279.3, DEFB109A, PGBD4P3, SRP54-AS1, SMURF1, RP11-403P17.5, GS1-600G8.4, GRIP2, FUT4,
RP11-250H24.2, PFN1P4, CTD-2547E10.6, RP11-474N8.9, TUBA3E, RP11-244E17.1, AC010980.2, AC023908.1, ZSWIM8, RP11-74M13.5, CTB-161M19.2, TMEM191B, AMMECR1L, FER1L5, YTHDF3, RP11-894J14.5, ABCB1, DNAAF4, RP1-302G2.5, DCAF8L2, RP11-128B16.5, ENPP7P1, ZNF629, FTCDNL1, FAM236A,
RP11-73B2.6, AC092651.1, TDH, RP11-6B6.3, NBPF5P, GARIN4, TSTD3P, MGAT2, RFPL1, TBC1D14, DDN, MOSMO, BMS1P7, AGAP10P, TRGV3, RP1-283E3.4, MLEC, MIPEPP3, RP11-343C2.9, RP3-461F17.3, RP11-145E5.5, TRIM26BP, BTNL10P, XXBAC-BPG181B23.6, AC027612.6

Transcription factor: HOXB3 (homeobox B3)
